# multimeric ribonuclease P complex

Organism: Homo sapiens
Source: Harmonizome dataset GO Cellular Component Annotations 2023
Set type: cellular component
Association: gene-cellular component associations from curated gene annotations
Measurement: association by literature curation

A ribonuclease P complex that generally contains a single RNA molecule and several protein molecules. Examples of this complex are found in Archaeal species. (Gene Ontology, GO_0030681)

Genes (10):
- POP1 (POP1 ribonuclease P/MRP subunit)
- POP4 (POP4 ribonuclease P/MRP subunit)
- POP5 (POP5 ribonuclease P/MRP subunit)
- POP7 (POP7 ribonuclease P/MRP subunit)
- RPP14 (ribonuclease P/MRP subunit p14)
- RPP21 (ribonuclease P subunit p21)
- RPP25 (ribonuclease P/MRP subunit p25)
- RPP30 (ribonuclease P/MRP subunit p30)
- RPP38 (ribonuclease P/MRP subunit p38)
- RPP40 (ribonuclease P/MRP subunit p40)

Link: http://amigo.geneontology.org/amigo/term/GO:0030681
